Organism: Mus musculus
Source: miEAA, GO Annotations indirect mature

microRNAs (3):
mmu-miR-19b-3p mmu-miR-301b-3p mmu-miR-24-3p

microRNA set: hypoxanthine salvage (GO:0043103)
